microRNA set: positive regulation of Notch signaling pathway (GO:0045747)
Species: Homo sapiens
Database: miEAA, GO Annotations indirect mature

microRNAs (557):
hsa-let-7a-2-3p hsa-let-7a-5p hsa-let-7b-5p hsa-let-7c-3p hsa-let-7c-5p hsa-let-7e-5p hsa-let-7g-3p hsa-miR-1-3p hsa-miR-101-5p hsa-miR-103a-2-5p hsa-miR-106a-5p hsa-miR-106b-5p hsa-miR-10a-3p hsa-miR-10a-5p hsa-miR-1178-3p hsa-miR-1180-3p hsa-miR-1181 hsa-miR-1185-1-3p hsa-miR-1185-2-3p hsa-miR-1203 hsa-miR-1206 hsa-miR-122-3p hsa-miR-122-5p hsa-miR-1224-3p hsa-miR-1225-3p
hsa-miR-1228-3p hsa-miR-1233-3p hsa-miR-1233-5p hsa-miR-1234-3p hsa-miR-1236-3p hsa-miR-1238-5p hsa-miR-124-3p hsa-miR-124-5p hsa-miR-1245a hsa-miR-1249-5p hsa-miR-1255b-2-3p hsa-miR-125a-5p hsa-miR-125b-5p hsa-miR-1264 hsa-miR-1276 hsa-miR-1277-5p hsa-miR-1279 hsa-miR-1281 hsa-miR-1285-3p hsa-miR-1286 hsa-miR-1288-5p hsa-miR-129-5p hsa-miR-1297 hsa-miR-1301-3p hsa-miR-1303
hsa-miR-1304-3p hsa-miR-1305 hsa-miR-1307-3p hsa-miR-130a-3p hsa-miR-130b-3p hsa-miR-130b-5p hsa-miR-134-3p hsa-miR-134-5p hsa-miR-1343-3p hsa-miR-135a-5p hsa-miR-137-3p hsa-miR-138-2-3p hsa-miR-138-5p hsa-miR-139-5p hsa-miR-141-3p hsa-miR-142-3p hsa-miR-142-5p hsa-miR-143-3p hsa-miR-143-5p hsa-miR-145-3p hsa-miR-145-5p hsa-miR-1468-3p hsa-miR-148a-3p hsa-miR-148a-5p hsa-miR-148b-3p
hsa-miR-149-3p hsa-miR-152-3p hsa-miR-153-5p hsa-miR-155-5p hsa-miR-15a-5p hsa-miR-16-5p hsa-miR-17-5p hsa-miR-181a-5p hsa-miR-181b-5p hsa-miR-1827 hsa-miR-186-5p hsa-miR-188-3p hsa-miR-18a-3p hsa-miR-1909-5p hsa-miR-190a-3p hsa-miR-190a-5p hsa-miR-190b-5p hsa-miR-1913 hsa-miR-192-3p hsa-miR-192-5p hsa-miR-193a-3p hsa-miR-194-5p hsa-miR-195-5p hsa-miR-197-3p hsa-miR-1972
hsa-miR-199a-3p hsa-miR-199a-5p hsa-miR-199b-5p hsa-miR-19a-3p hsa-miR-19b-3p hsa-miR-200a-3p hsa-miR-200b-3p hsa-miR-200c-3p hsa-miR-203a-3p hsa-miR-205-5p hsa-miR-2053 hsa-miR-20a-5p hsa-miR-20b-3p hsa-miR-20b-5p hsa-miR-21-3p hsa-miR-21-5p hsa-miR-212-5p hsa-miR-214-3p hsa-miR-215-5p hsa-miR-216b-3p hsa-miR-218-5p hsa-miR-22-3p hsa-miR-223-3p hsa-miR-223-5p hsa-miR-2276-3p
hsa-miR-2278 hsa-miR-2355-3p hsa-miR-2355-5p hsa-miR-23a-3p hsa-miR-23a-5p hsa-miR-23b-3p hsa-miR-23b-5p hsa-miR-24-3p hsa-miR-25-3p hsa-miR-25-5p hsa-miR-26a-1-3p hsa-miR-26a-2-3p hsa-miR-26a-5p hsa-miR-26b-3p hsa-miR-26b-5p hsa-miR-27a-3p hsa-miR-28-3p hsa-miR-296-5p hsa-miR-29a-5p hsa-miR-29b-1-5p hsa-miR-29b-2-5p hsa-miR-29b-3p hsa-miR-301b-3p hsa-miR-302c-3p hsa-miR-302c-5p
hsa-miR-3064-3p hsa-miR-3065-5p hsa-miR-30a-5p hsa-miR-30b-5p hsa-miR-30c-5p hsa-miR-30d-5p hsa-miR-30e-5p hsa-miR-31-5p hsa-miR-3118 hsa-miR-3121-3p hsa-miR-3123 hsa-miR-3125 hsa-miR-3130-3p hsa-miR-3133 hsa-miR-3137 hsa-miR-3145-5p hsa-miR-3159 hsa-miR-3164 hsa-miR-3173-3p hsa-miR-3174 hsa-miR-3177-5p hsa-miR-3182 hsa-miR-3187-3p hsa-miR-3187-5p hsa-miR-3199
hsa-miR-32-5p hsa-miR-320a-3p hsa-miR-320b hsa-miR-320c hsa-miR-323a-3p hsa-miR-324-3p hsa-miR-329-3p hsa-miR-331-3p hsa-miR-335-3p hsa-miR-335-5p hsa-miR-337-3p hsa-miR-33a-3p hsa-miR-33a-5p hsa-miR-33b-5p hsa-miR-340-5p hsa-miR-345-3p hsa-miR-34a-5p hsa-miR-34b-3p hsa-miR-3529-3p hsa-miR-3529-5p hsa-miR-3613-3p hsa-miR-3614-5p hsa-miR-3619-5p hsa-miR-362-3p hsa-miR-363-3p
hsa-miR-3650 hsa-miR-3657 hsa-miR-365a-5p hsa-miR-365b-5p hsa-miR-3661 hsa-miR-3662 hsa-miR-3663-3p hsa-miR-3663-5p hsa-miR-367-3p hsa-miR-3671 hsa-miR-3679-3p hsa-miR-3689d hsa-miR-3690 hsa-miR-371a-5p hsa-miR-371b-3p hsa-miR-371b-5p hsa-miR-372-5p hsa-miR-373-5p hsa-miR-375-3p hsa-miR-377-3p hsa-miR-378a-3p hsa-miR-378a-5p hsa-miR-378b hsa-miR-378c hsa-miR-378d
hsa-miR-378e hsa-miR-378f hsa-miR-378g hsa-miR-378h hsa-miR-378i hsa-miR-379-3p hsa-miR-379-5p hsa-miR-380-3p hsa-miR-3908 hsa-miR-3916 hsa-miR-3920 hsa-miR-3924 hsa-miR-3925-5p hsa-miR-3929 hsa-miR-3941 hsa-miR-3942-3p hsa-miR-3942-5p hsa-miR-3943 hsa-miR-3976 hsa-miR-3978 hsa-miR-410-3p hsa-miR-410-5p hsa-miR-411-3p hsa-miR-411-5p hsa-miR-422a
hsa-miR-424-3p hsa-miR-425-5p hsa-miR-4252 hsa-miR-4261 hsa-miR-4270 hsa-miR-4272 hsa-miR-4276 hsa-miR-4282 hsa-miR-4284 hsa-miR-4308 hsa-miR-4311 hsa-miR-4313 hsa-miR-4314 hsa-miR-4328 hsa-miR-4428 hsa-miR-4433a-5p hsa-miR-4433b-5p hsa-miR-4438 hsa-miR-4441 hsa-miR-4446-5p hsa-miR-4451 hsa-miR-4455 hsa-miR-4465 hsa-miR-4466 hsa-miR-4473
hsa-miR-4477a hsa-miR-4477b hsa-miR-4478 hsa-miR-4480 hsa-miR-4485-5p hsa-miR-4486 hsa-miR-4495 hsa-miR-449b-3p hsa-miR-4501 hsa-miR-4516 hsa-miR-452-5p hsa-miR-4524a-3p hsa-miR-4524b-3p hsa-miR-4533 hsa-miR-4537 hsa-miR-4638-5p hsa-miR-4639-5p hsa-miR-4640-5p hsa-miR-4643 hsa-miR-4648 hsa-miR-4650-3p hsa-miR-4652-3p hsa-miR-4654 hsa-miR-4658 hsa-miR-466
hsa-miR-4661-5p hsa-miR-4672 hsa-miR-4684-5p hsa-miR-4685-5p hsa-miR-4690-5p hsa-miR-4693-3p hsa-miR-4695-3p hsa-miR-4698 hsa-miR-4703-5p hsa-miR-4710 hsa-miR-4715-3p hsa-miR-4720-3p hsa-miR-4722-5p hsa-miR-4726-5p hsa-miR-4729 hsa-miR-4743-3p hsa-miR-4743-5p hsa-miR-4746-3p hsa-miR-4753-3p hsa-miR-4755-3p hsa-miR-4757-5p hsa-miR-4758-5p hsa-miR-4766-3p hsa-miR-4768-5p hsa-miR-4769-5p
hsa-miR-4776-3p hsa-miR-4778-3p hsa-miR-4778-5p hsa-miR-4782-5p hsa-miR-4789-3p hsa-miR-4789-5p hsa-miR-4793-3p hsa-miR-4795-5p hsa-miR-4804-3p hsa-miR-484 hsa-miR-488-5p hsa-miR-493-5p hsa-miR-497-3p hsa-miR-498-5p hsa-miR-5003-3p hsa-miR-5007-3p hsa-miR-5009-5p hsa-miR-500a-5p hsa-miR-500b-3p hsa-miR-5011-5p hsa-miR-505-5p hsa-miR-506-3p hsa-miR-508-5p hsa-miR-509-3p hsa-miR-5094
hsa-miR-510-3p hsa-miR-5100 hsa-miR-511-3p hsa-miR-512-3p hsa-miR-516b-5p hsa-miR-5186 hsa-miR-5189-5p hsa-miR-5190 hsa-miR-519a-3p hsa-miR-519d-3p hsa-miR-520c-3p hsa-miR-520d-5p hsa-miR-520f-3p hsa-miR-524-5p hsa-miR-526b-5p hsa-miR-532-3p hsa-miR-543 hsa-miR-544a hsa-miR-548a-3p hsa-miR-548a-5p hsa-miR-548aa hsa-miR-548ab hsa-miR-548ad-5p hsa-miR-548ae-5p hsa-miR-548ak
hsa-miR-548am-5p hsa-miR-548ap-3p hsa-miR-548ap-5p hsa-miR-548aq-5p hsa-miR-548ar-3p hsa-miR-548ar-5p hsa-miR-548as-5p hsa-miR-548au-5p hsa-miR-548av-5p hsa-miR-548ay-5p hsa-miR-548az-3p hsa-miR-548b-5p hsa-miR-548bb-5p hsa-miR-548c-3p hsa-miR-548c-5p hsa-miR-548d-5p hsa-miR-548e-3p hsa-miR-548f-3p hsa-miR-548h-5p hsa-miR-548i hsa-miR-548j-5p hsa-miR-548k hsa-miR-548l hsa-miR-548n hsa-miR-548o-5p
hsa-miR-548p hsa-miR-548s hsa-miR-548t-3p hsa-miR-548w hsa-miR-548y hsa-miR-551b-5p hsa-miR-5581-3p hsa-miR-5582-3p hsa-miR-5585-3p hsa-miR-5589-3p hsa-miR-559 hsa-miR-5680 hsa-miR-5681a hsa-miR-5683 hsa-miR-5697 hsa-miR-5698 hsa-miR-5706 hsa-miR-580-5p hsa-miR-586 hsa-miR-587 hsa-miR-588 hsa-miR-590-3p hsa-miR-603 hsa-miR-606 hsa-miR-607
hsa-miR-6073 hsa-miR-6074 hsa-miR-6083 hsa-miR-609 hsa-miR-610 hsa-miR-612 hsa-miR-6125 hsa-miR-6131 hsa-miR-6134 hsa-miR-615-3p hsa-miR-616-5p hsa-miR-6165 hsa-miR-618 hsa-miR-619-3p hsa-miR-622 hsa-miR-624-3p hsa-miR-629-5p hsa-miR-630 hsa-miR-631 hsa-miR-6499-3p hsa-miR-6507-3p hsa-miR-6508-3p hsa-miR-6513-3p hsa-miR-6515-3p hsa-miR-6515-5p
hsa-miR-660-3p hsa-miR-662 hsa-miR-6715a-3p hsa-miR-6715b-3p hsa-miR-6731-3p hsa-miR-6740-3p hsa-miR-6741-3p hsa-miR-6742-3p hsa-miR-6744-3p hsa-miR-6748-5p hsa-miR-675-5p hsa-miR-6754-5p hsa-miR-6757-5p hsa-miR-6759-3p hsa-miR-676-3p hsa-miR-6760-5p hsa-miR-6762-3p hsa-miR-6771-3p hsa-miR-6772-5p hsa-miR-6776-3p hsa-miR-6778-3p hsa-miR-6778-5p hsa-miR-6783-3p hsa-miR-6789-3p hsa-miR-6790-5p
hsa-miR-6791-3p hsa-miR-6793-3p hsa-miR-6795-3p hsa-miR-6797-5p hsa-miR-6798-5p hsa-miR-6801-3p hsa-miR-6807-5p hsa-miR-6808-5p hsa-miR-6809-3p hsa-miR-6810-3p hsa-miR-6813-3p hsa-miR-6820-3p hsa-miR-6823-5p hsa-miR-6826-3p hsa-miR-6829-3p hsa-miR-6832-3p hsa-miR-6832-5p hsa-miR-6833-3p hsa-miR-6834-3p hsa-miR-6837-5p hsa-miR-6839-3p hsa-miR-6844 hsa-miR-6845-3p hsa-miR-6846-3p hsa-miR-6851-5p
hsa-miR-6852-5p hsa-miR-6853-3p hsa-miR-6859-3p hsa-miR-6859-5p hsa-miR-6860 hsa-miR-6867-5p hsa-miR-6871-3p hsa-miR-6872-3p hsa-miR-6875-3p hsa-miR-6878-3p hsa-miR-6878-5p hsa-miR-6885-3p hsa-miR-6887-3p hsa-miR-6890-3p hsa-miR-6891-5p hsa-miR-6893-5p hsa-miR-7110-3p hsa-miR-7113-5p hsa-miR-7114-5p hsa-miR-7151-3p hsa-miR-7158-5p hsa-miR-7160-5p hsa-miR-761 hsa-miR-764 hsa-miR-769-3p
hsa-miR-7844-5p hsa-miR-7848-3p hsa-miR-7852-3p hsa-miR-7855-5p hsa-miR-8052 hsa-miR-8054 hsa-miR-8055 hsa-miR-8058 hsa-miR-8062 hsa-miR-8063 hsa-miR-8069 hsa-miR-8070 hsa-miR-8079 hsa-miR-8083 hsa-miR-8485 hsa-miR-874-3p hsa-miR-874-5p hsa-miR-875-3p hsa-miR-877-3p hsa-miR-877-5p hsa-miR-888-5p hsa-miR-889-5p hsa-miR-892a hsa-miR-892c-5p hsa-miR-922
hsa-miR-92a-3p hsa-miR-92b-3p hsa-miR-93-5p hsa-miR-939-3p hsa-miR-940 hsa-miR-96-5p hsa-miR-98-5p
